Organism: Mus musculus
Source: ChIP-Atlas target genes
Method: ChIP-seq peaks within 1 kb of the transcription start site, averaged over public experiments; at most 1,000 genes are listed

Genes ranked by mean peak score (1000):
Camp, Or1o4, Ankmy1, Hal, Pkig, Nnt, Aebp1, Lmod1, Ccdc170, Acoxl, Tle6, Gucy2g, Osmr, Cer1, Fer1l5, Ube2h, Tbce, Acot1, Ndrg1, Or1o3, Fcrlb, Slc25a12, Lrtm1, Art3, Ppfibp2,
Cfh, Ddhd2, Hp, Pafah2, H6pd, Rchy1, Tmod3, Mybpc1, Dpp9, Olr1, Tmc3, Smim41, Nckap5, Ptch2, Tnc, Mia2, Adamtsl4, Elmod2, Retn, Arhgap24, Eps8, Tmem53, Armh1, Erich1, Tmcc3,
C130073F10Rik, Scd4, Rnase10, Galntl5, Arid5a, Aox1, Mup21, Pde1a, Angpt1, Cldn22, Apc2, Hoxb9, Adcy10, Col6a5, Mindy2, Rnf125, Pigt, Shb, Pdss1, Slc26a11, Sgsh, C7, Rps3a1, Dcaf1, Slc17a8,
Cmtm2a, Megf9, Pcnx4, Foxp1, Slc38a7, Smim15, Slc10a6, Sipa1l1, Tek, Cybrd1, Cutc, Cox15, Map3k7cl, Prg4, 2010003K11Rik, Akap7, Glt8d2, Steap4, Serpina3m, Atp1a3, Crebzf, Gbp2, Atrnl1, Lgalsl, Ifi211,
Calhm5, Ubb, F2r, Tbx18, Sertad2, Pimreg, Dph5, Cmpk2, Lrrc59, Nfe2, Mrln, Pik3c2g, Lcn2, Rab8b, Galnt9, Selenos, Ttc7b, Gas7, Pate1, Lims1, Krt80, Wnk4, Rsu1, Hsd11b1, Spata6l,
Ap2a2, Akap10, H1f8, Clec2d, Mitf, Slc44a3, Ftl1, Dclk1, Gbp7, Bnip3l, Hes1, Tnfrsf14, Fuca1, Mlf1, Gramd1b, Eef2, Rffl, Trib1, Zfp385b, Dennd2c, Hcar2, Hoxa5, Ugt1a8, Ifitm2, Orm1,
Serpina3g, Serpina3f, Csf1, Nsmce3, Gbp6, Angptl8, Emilin1, Rassf5, Cyp4a10, Polg, Pparg, Osbpl1a, Abr, Acsl6, Tmem182, Ifi204, Lhx3, Psme1, Lgals2, Tmem198, Chpf, Stat3, Gadd45b, Calcr, Vmn2r1,
Acsl1, Abraxas1, Stk38, Flt3l, Slpi, Ccdc175, S100a8, Qtman, Ggt6, Sack1f, Natd1, Postn, Slc17a4, Deptor, Snx14, Gmnc, Vnn3, Ubtf, Nf2, Srp54c, Dynlt1b, Anks3, Dnaaf8, Kng2, Hhex,
Pld1, Ugt1a6b, Klhl33, Sdf4, Ldhb, Gbp10, B3galt6, Ubxn1, Drc8, Ier2, Aadac, Syn2, Hspa1l, Hspa1a, Mageb3, Ctdspl2, Tdrd7, Slc7a11, Hadh, Pgm1, Nat9, Tspan4, Ltbp1, Extl3, Ankrd23,
Irak3, Zfpm2, Ppp2ca, Ddit4, Or2y1c, Tbkbp1, Aspa, Gng8, Mc2r, Ogn, Kcnip3, Rnf149, Mgst1, Klf15, Spink13, Oma1, Rhpn2, Tbk1, Tchhl1, Fitm2, Dnmt3l, Pvr, Pde2a, Adcy6, Siral2,
Ccno, Ly9, Ginm1, Sik3, Pafah1b2, Got2, Ggt5, Sult5a1, Wdr93, Pex11a, Kdg4, Ubash3b, Cd47, Cemip2, Tle4, Iah1, Tnfsf18, Atg10, Mideas, Rsad1, Lrrfip1, Il6ra, Dtnbp1, Hoxd3, Cldn15,
Rpl13a, Atp6v0a1, Zfp326, Clec14a, Gm4861, Ptpn22, Atf7, Pik3cd, Akr1c20, Tnip1, Serpina3i, Scn5a, Pbld2, Hnrnph3, Coa3, Il4ra, Frat2, Atp10d, Nr1h3, Zfp697, Sh3bp4, Nutf2, Sh3kbp1, Pcgf5, Serpine3,
H2ac19, H2ac18, Fap, Hrh1, Eif4g1, B3gnt8, Atf1, Spen, Ramp2, C1rl, Slc26a4, Stk40, Nup107, Pgls, Kbtbd7, Pipox, Mrtfb, Tef, Wbp1l, Orm2, Mtpap, Adcy7, Mr1, Cnot12, Nek6,
Cd302, Pip4p1, Lrrc10b, Pter, Tmigd1, Vasn, Eif4a1, Zmynd8, Abtb1, Capn12, S1pr1, Nav3, Spty2d1, Casp4, Cd36, Unc119, Paqr7, Mapk7, S1pr2, Zfp672, E2f8, Zcchc3, 6820408C15Rik, Smad1, Enpep,
Tlcd3b, Mrpl11, Olfm5, Slc25a24, Sacs, Rnf13, Zfc3h1, Thap2, Plscr4, Atxn7l1, Or52s1, Brd2, Ptp4a1, Wdr27, 1600012H06Rik, Scaf11, Irf5, Gpat3, Or2y1, Cdk14, Il33, Trim16, Serpina3n, Il23a, Calhm6,
Gtf2a1, Napepld, Tmem216, Msl2, Cped1, Plpp1, Sorbs1, Man1a, Hspa1b, Wnt9b, Echdc3, Cdk17, Hdac7, Runx1, Lvrn, Il10rb, Atp8b3, Myd88, Acaa1a, Tmem119, Ugt1a6a, Mvd, Jup, S100a3, Riok2,
Atosa, Aoc3, Man2a1, Dsg1a, Pde8a, Ccdc63, Ccdc50, Pdk4, Srgap3, Ppm1k, Chi3l1, H1f9, Abtb3, Zdhhc24, Actn3, Ppp1r3b, Mutyh, Gns, Srp54b, Atp5mg, Gcgr, Acaa2, Arid3a, Ttc39b, Vapa,
Acot3, Stat1, Slc35b4, Nfe2l2, Glt28d2, Dhdh, Gm1110, Mlph, Nupr1, Sox12, Myadm, Pdzd9, Ccl24, Fyco1, Ank3, Slc2a4, Entpd1, Pank3, Itgb7, Emp1, Aldh3b1, Pwwp2b, Cish, Ptpn13, Plekhd1,
Tmem219, Col18a1, Cp, Copg1, Rcl1, Wnt5b, Wfdc21, Fetub, Tnfaip6, Svep1, Rprml, Rpe, Tsc22d4, Sipa1, Tle1, Mmp27, Zyx, Mocs1, Pla1a, Perm1, Mapk14, Gpr15lg, Gadd45g, Gm13570, Nenf,
1700008O03Rik, Lipe, Amotl2, Ifi47, Zfp623, Tshz2, Rhoq, Klhdc7a, Mt2, Usp28, Gpr39, Bhlhe40, Klf9, Trim13, Ston1, Hbp1, Tbc1d20, Dynlt1f, Dynlt1c, Lpp, Fcor, Gpm6b, Mlf2, Cited4, Tenm4,
Galnt11, Or10aa1, Creb5, Abhd1, Inf2, Trpd52l3, Hopx, Mpzl2, Them4, Oxsm, En1, Ifit1bl1, Cks2, Zfp598, Upp2, Ubn2, Acvr1, Dnajc5b, Serp2, Tmem87b, Arap1, Phyhipl, Plekhs1, Rpl10a, Acp5,
Kcnk5, Gem, Trem2, Nrg4, Cdt1, Fblim1, Rsbn1, Ppdpf, Pon2, Sh2d7, Ahcyl2, Ahcyl1, Sptssa, Hnrnph1, Asb1, Ms4a14, Etv3, Prdx3, Setd4, Smad6, Tmie, Nod1, Mdfic, Als2cl, Gpn3,
Fam216a, Cab39l, Prkrip1, Lmcd1, Clca2, Eif2b2, Il1r1, Grifin, Crtc3, Cdcp2, Retreg1, Map7d2, Lox, Tnfsf13, Rxrg, Ttpa, Cblb, Slc29a1, Sars2, Noct, Mrps12, Eps8l3, Tfec, Stx6, Fbxo15,
Chst2, Dcaf15, Stard9, Arl15, Rasa3, Ccdc80, Odad4, Fndc1, Oplah, Map3k2, Akt2, Atf3, Sde2, Clip4, Tacc2, Kdm3a, Dap, Plscr1, Mrpl34, Abhd8, Bckdha, Rasgrp2, Sh3glb1, Mrap, Hcar1,
Tor1aip2, Tor1aip1, Plp1, Habp2, Ca14, Smarca2, Qpct, Adhfe1, Echs1, Pde7b, Lgals3, Tdrp, Slc8a3, Naa35, Clic4, Slc2a3, Fmo2, Dram2, Cept1, Bin1, Slc25a45, Cast, Fkbp6, Slc25a51, Rai2,
Aktip, Ticam1, Smim20, Gsk3a, Or13c7d, Acss2, Slc45a4, Fstl1, Sprtn, Rara, Medag, Exoc8, Trak1, Zdhhc13, Itih1, Trp63, Mgst2, Laptm4a, Ltbp3, Kctd12, Hivep2, Txnip, Brinp2, St3gal2, Bcl2l10,
Cimap1a, Dynlt2a2, Dynlt2a3, Angptl1, Osbpl8, Mocs2, Rhobtb1, Fbll1, Srp54a, Prkag2, Fam50b, Dhrs7, Phf14, Coxfa4, Abhd3, Igfals, Amy1, Nt5dc3, Dennd4b, C6, Dhx58, Baat, Slc1a5, Prkcd, Chid1,
Smc6, Gen1, Zfp273, Tmem120a, Naa25, Srbd1, Lrp2bp, Ccdc107, Cd276, Tpd52l2, Sertad4, Arhgap35, Dmp1, Vamp8, Mup3, Vmo1, Tgif1, Slc35a1, Apon, Usp16, Cpd, Ten1, Acox1, Akr1c18, Cdh9,
Wnt1, Rrn3, Osbpl9, Aldh3a2, Dynll1, Sema6d, Pcolce, Fam53a, Ubl3, Fcgrt, Zeb2, Slc22a4, Ccdc85b, Nxnl2, Lamb2, Nfkb1, Gprc5c, Mndal, Col22a1, Resf1, Clec12a, Rassf6, Tes, Fbln5, Tcte3,
Ermardl1, Por, Irf2, Ermardl2, Cnksr3, Ttyh2, Sulf1, Sgk3, S100a4, Or10d3, Zfp27, Tbc1d13, Nnmt, Kcnj16, Clcf1, Ifnar1, E2f2, Abi2, Zfp36l2, Fcer1g, Alad, Wfdc17, Lsm14b, Clcn3, Ets1,
Ermard, Laptm4b, Gm4925, Arl1, Tulp3, Cntd1, Add3, Ubqln1, Mtor, Nopchap1, A630023A22Rik, Lgals3bp, Phyhd1, Kcnk16, Arhgap18, Ifi205, Slc19a2, Rbm39, Malt1, Klhl24, Cpa6, Hpn, Rorc, Brpf1, Gmfb,
Arhgap28, Zdhhc12, Ugt1a7c, Ube2n, Aifm2, Hoxa3, Mcf2, Mrc2, D16Ertd472e, Abi1, Sec24a, Adig, Zfp655, Cfb, Ptprf, Ino80c, Rela, Dtnb, Itga1, Ifi203, H2aj, Xylt1, Bkgd, Ly6c1, Rdh12,
Xdh, Gm536, Gamt, Dlc1, Mmp8, Jade1, Apol7a, Cebpb, Vegfd, Tank, Pcx, Cenatac, Txndc5, Ppm1f, Asph, Crct1, Rab15, Plpp6, Ncoa4, Mybpc2, Pelo, Ralbp1, Supt5, Id3, Abcc1,
Slc52a2, Fbxl6, Tnks, Ncald, Tmem38b, Negr1, Baalc, Nlrp3, Arl14ep, Podnl1, Nab2, Kmt5c, Heg1, Ddit3, Ift70b, Ly6a, Cltc, Xpo7, Sipa1l2, Sdc4, Tpbg, Itpk1, Clptm1l, Cfap20, Sfi1,
Oacyl, Hyls1, Slc35h1, Hmgxb3, Phkg1, Pold4, Lsm4, Stub1, Slc35e4, Kng1, Azin1, Omd, Ifi207, Fancc, Ssbp3, Adtrp, Plin2, Slc25a25, Mat2b, C4b, Mgat1, Kpna7, Wnt2, Nwd1, Rrp9,
Parp3, Dhrs11, Ap5s1, Lnpep, Zbtb10, Ctbs, Ephx2, Plbd1, Il13ra2, Syne3, Zc2hc1c, Or52s1b, H3c15, H3c14, Acyp1, Vat1, Pcyt1a, Tcirg1, Dcun1d4, Mix23, Adgb, Ywhab, Cmah, Tll2, Il6st,
Gm13285, Cpt2, Chac1, Tpcn2, Plaur, Hemk2, Atoh1, Ccm2, Depp1, Ablim1, Socs1, Slc35f5, Sbf2, Ptk7, Parvg, Ttll13, Maob, Kifc1, Heatr5a, Fpgs, Cd63, Casp1, Svbp, Or8g37, Klf5,
Gzmc, Cyrib, Zkscan6, Nr4a3, Kank2, Eef2k, Prxl2a, Cmya5, Abcb8, Plscr2, Gcnt2, Enc1, Lmna, Dusp23, Cacul1, Nus1, Mical1, Mgat4e, Sbsn, Cycs, Samhd1, Mast2, Dpy19l1, Slc38a10, Fxyd1,
Pmp22, Matr3, 9430069I07Rik, Fam8a1, Cfp, Aqp7, Rnf180, Or4a73, Plekhf1, Pcdhgc4, Eif3d, Nup50, Khdrbs1, Cnr1, Zkscan4, Herpud1, C3, Ttll4, Tnfsf8, Osbpl11, G2e3, Cpq, Neil1, Dohh, Nars2,
Snx27, Cidec, Acot5, Wdr86, Tprkb, Smarcd2, Rtn4, Nat8f1, Mapk6, Serping1, Il6, Myo9b, Haus8, Ccn5, Casp2, Zfp354b, Ugt1a9, Dab2ip, Adipor2, Zbtb40, Uba7, Atf6, Gstm6, Il2ra, Tmem192

Factor: Tle3 (transducin-like enhancer of split 3)
